Organism: Mus musculus
Source: miEAA, miRPathDB GO Biological process mature

microRNAs (2):
- mmu-miR-503-5p
- mmu-miR-664-3p

microRNA set: regulation of protein localization to membrane
